Organism: Homo sapiens
Source: miEAA, NPInter mature

microRNAs (18):
- hsa-miR-103a-2-5p
- hsa-miR-144-3p
- hsa-miR-15b-5p
- hsa-miR-16-1-3p
- hsa-miR-195-3p
- hsa-miR-196b-3p
- hsa-miR-27b-3p
- hsa-miR-320b
- hsa-miR-320c
- hsa-miR-320d
- hsa-miR-34a-3p
- hsa-miR-34c-5p
- hsa-miR-424-5p
- hsa-miR-4429
- hsa-miR-449a
- hsa-miR-449b-3p
- hsa-miR-497-3p
- hsa-miR-503-3p

microRNA set: LOC100129550
